Phenotype: mating response: absent
Species: Saccharomyces cerevisiae S288C
Database: Saccharomyces Genome Database phenotype annotations
Description: The interaction between organisms leading to mating.

Genes whose perturbation gives this phenotype (41):
- AAC3 (ADP/ATP carrier protein AAC3): null, systematic mutation set, no response to alpha factor addition PMID:16467474
- AHK1 (Ahk1p): null, systematic mutation set, no response to alpha factor addition PMID:16467474
- COA1 (Coa1p): null, systematic mutation set, no response to alpha factor addition PMID:16467474
- ELO2 (fatty acid elongase ELO2): null, classical genetics, α-factor (20μg/ml), null mutant lacks reporter activity in the presence of α-factor (bar1 mutant background) as opposed  PMID:28745545
- ELO3 (fatty acid elongase ELO3): null, classical genetics, α-factor (20μg/ml), null mutant lacks reporter activity in the presence of α-factor (bar1 mutant background) as opposed  PMID:28745545
- EXO1 (Rad2 family nuclease EXO1): null, systematic mutation set, no response to alpha factor addition PMID:16467474
- GPA1 (guanine nucleotide-binding protein subunit alpha): null, systematic mutation set, no response to alpha factor addition PMID:16467474
- IMP21 (Imp21p): null, systematic mutation set, no response to alpha factor addition PMID:16467474
- ISY1 (Isy1p): null, systematic mutation set, no response to alpha factor addition PMID:16467474
- MDM32 (Mdm32p): null, systematic mutation set, no response to alpha factor addition PMID:16467474
- MFA1 (mating pheromone a): null, systematic mutation set, no response to alpha factor addition PMID:16467474
- MRPL28 (mitochondrial 54S ribosomal protein mL40 MRPL28): null, systematic mutation set, no response to alpha factor addition PMID:16467474
- MSL1 (U2 snRNP complex subunit MSL1): null, systematic mutation set, no response to alpha factor addition PMID:16467474
- PAF1 (Paf1p): null, systematic mutation set, no response to alpha factor addition PMID:16467474
- PHM8 (bifunctional nucleotidase/lysophosphatidic acid phosphatase): null, systematic mutation set, no response to alpha factor addition PMID:16467474
- QDR2 (cation transporter): null, systematic mutation set, no response to alpha factor addition PMID:16467474
- RAM1 (protein farnesyltransferase): null, classical genetics PMID:16963638
- RMD6 (Rmd6p): null, systematic mutation set, no response to alpha factor addition PMID:16467474
- RPL37B (60S ribosomal protein eL37 RPL37B): null, systematic mutation set, no response to alpha factor addition PMID:16467474
- RPS12 (40S ribosomal protein eS12 RPS12): null, systematic mutation set, no response to alpha factor addition PMID:16467474
- RRT7 (Rrt7p): null, systematic mutation set, no response to alpha factor addition PMID:16467474
- RTC6 (mitochondrial 54S ribosomal protein bL36m RTC6): null, systematic mutation set, no response to alpha factor addition PMID:16467474
- SAG1 (Sag1p): unspecified, homozygous diploid, fails to agglutinate in response to 'a' mating pheromone; strain is homozygous MATalpha PMID:3327603
- SIR2 (NAD-dependent histone deacetylase SIR2): null, classical genetics, no response to alpha factor addition PMID:16467474; null, systematic mutation set, no response to alpha factor addition PMID:16467474
- SIR3 (chromatin-silencing protein SIR3): null, classical genetics, no response to alpha factor addition PMID:16467474; null, systematic mutation set, no response to alpha factor addition PMID:16467474
- SIR4 (chromatin-silencing protein SIR4): null, classical genetics, no response to alpha factor addition PMID:16467474; null, systematic mutation set, no response to alpha factor addition PMID:16467474
- SPC72 (gamma-tubulin complex subunit SPC72): null, systematic mutation set, no response to alpha factor addition PMID:16467474
- SRV2 (adenylate cyclase-binding protein): null, systematic mutation set, no response to alpha factor addition PMID:16467474
- STE11 (mitogen-activated protein kinase kinase kinase STE11): null, classical genetics, no response to alpha factor addition PMID:16467474; null, systematic mutation set, no response to alpha factor addition PMID:16467474
- STE14 (protein-S-isoprenylcysteine carboxyl O-methyltransferase): null, classical genetics PMID:16963638
- STE2 (alpha-factor pheromone receptor STE2): null, classical genetics, no response to alpha factor addition PMID:16467474; null, systematic mutation set, no response to alpha factor addition PMID:16467474; reduction of function, classical genetics PMID:27150158
- STE3 (Ste3p): reduction of function, classical genetics PMID:27150158
- STE4 (G protein subunit beta): null, classical genetics, no response to alpha factor addition PMID:16467474; null, systematic mutation set, no response to alpha factor addition PMID:16467474
- STE5 (Ste5p): null, classical genetics, no response to alpha factor addition PMID:16467474; null, systematic mutation set, no response to alpha factor addition PMID:16467474
- STE50 (Ste50p): null, classical genetics, no response to alpha factor addition PMID:16467474; reduction of function, classical genetics, α-factor (2μM), response to α-factor is absent, based on no transcriptional activation of FUS1 in response to α-fact PMID:30650049
- STE6 (ATP-binding cassette a-factor transporter STE6): null, classical genetics PMID:16963638
- STE7 (mitogen-activated protein kinase kinase STE7): reduction of function, classical genetics PMID:8131746; null, classical genetics, no response to alpha factor addition PMID:16467474; null, systematic mutation set, no response to alpha factor addition PMID:16467474
- UGA1 (4-aminobutyrate transaminase): null, systematic mutation set, no response to alpha factor addition PMID:16467474
- YDL041W: null, systematic mutation set, no response to alpha factor addition PMID:16467474
- YDR114C (uncharacterized protein): null, systematic mutation set, no response to alpha factor addition PMID:16467474
- YNR068C (uncharacterized protein): null, systematic mutation set, no response to alpha factor addition PMID:16467474
